Disease: congenital myasthenic syndrome 4C
Species: Rattus norvegicus
Database: Rat Genome Database disease ontology annotations
Description: A congenital myasthenic syndrome characterized by autosomal recessive inheritance of postsynaptic neuromuscular junction defects, early-onset muscle weakness, and low amplitude of the miniature endplate potential and current that has material basis in homozygous or compound heterozygous mutation in the CHRNE gene on chromosome 17p13.
Identifier: DOID:0110679
Synonyms: CMS1D; CMS4C; CMS Id; congenital myasthenic syndrome 4C, associated with acetylcholine receptor deficiency; congenital myasthenic syndrome associated with acetylcholine receptor deficiency; congenital myasthenic syndrome type Id
Parent terms: is a autosomal recessive disease; is a congenital myasthenic syndrome 4
Evidence codes: ISO sequence orthology; ISS sequence or structural similarity

Genes annotated directly (6):
- Asl (argininosuccinate lyase): ISO from ClinVar PMID:25741868
- Chat (choline O-acetyltransferase): ISO from ClinVar PMID:12548525
- Chrnb1 (cholinergic receptor nicotinic beta 1 subunit): ISO from ClinVar PMID:17576681
- Chrne (cholinergic receptor nicotinic epsilon subunit): ISO from CTD; ISO from OMIM; ISO from ClinVar PMID:14532324; 1 more
- Gfpt1 (glutamine fructose-6-phosphate transaminase 1): ISO from CTD; ISO from ClinVar PMID:23794683
- Musk (muscle associated receptor tyrosine kinase): ISO from CTD; ISO from ClinVar PMID:16199547
